Organism: Homo sapiens
Source: Harmonizome dataset HMDB Metabolites of Enzymes
Set type: metabolite
Association: protein-metabolite associations by manual literature curation
Measurement: association by literature curation

Genes (120):
- AGK (acylglycerol kinase)
- AKAP13 (A-kinase anchoring protein 13)
- ARAF (A-Raf proto-oncogene, serine/threonine kinase)
- ARHGAP29 (Rho GTPase activating protein 29)
- ARHGAP45 (Rho GTPase activating protein 45)
- ARHGEF2 (Rho/Rac guanine nucleotide exchange factor 2)
- ARHGEF28 (Rho guanine nucleotide exchange factor 28)
- AWAT1 (acyl-CoA wax alcohol acyltransferase 1)
- AWAT2 (acyl-CoA wax alcohol acyltransferase 2)
- BRAF (B-Raf proto-oncogene, serine/threonine kinase)
- CDC42BPA (CDC42 binding protein kinase alpha)
- CDC42BPB (CDC42 binding protein kinase beta)
- CDC42BPG (CDC42 binding protein kinase gamma)
- CDIPT (CDP-diacylglycerol--inositol 3-phosphatidyltransferase)
- CDS1 (CDP-diacylglycerol synthase 1)
- CDS2 (CDP-diacylglycerol synthase 2)
- CEL (carboxyl ester lipase)
- CHN1 (chimerin 1)
- CHN2 (chimerin 2)
- CHPT1 (choline phosphotransferase 1)
- CIT (citron rho-interacting serine/threonine kinase)
- DAGLA (diacylglycerol lipase alpha)
- DAGLB (diacylglycerol lipase beta)
- DEF8 (differentially expressed in FDCP 8 homolog)
- DGAT1 (diacylglycerol O-acyltransferase 1)
- DGAT2 (diacylglycerol O-acyltransferase 2)
- DGAT2L6 (diacylglycerol O-acyltransferase 2 like 6)
- DGKA (diacylglycerol kinase alpha)
- DGKB (diacylglycerol kinase beta)
- DGKD (diacylglycerol kinase delta)
- DGKE (diacylglycerol kinase epsilon)
- DGKG (diacylglycerol kinase gamma)
- DGKH (diacylglycerol kinase eta)
- DGKI (diacylglycerol kinase iota)
- DGKK (diacylglycerol kinase kappa)
- DGKQ (diacylglycerol kinase theta)
- DGKZ (diacylglycerol kinase zeta)
- GAL3ST1 (galactose-3-O-sulfotransferase 1)
- GMIP (GEM interacting protein)
- KSR1 (kinase suppressor of ras 1)
- KSR2 (kinase suppressor of ras 2)
- LIPC (lipase C, hepatic type)
- LIPE (lipase E, hormone sensitive type)
- LIPF (lipase F, gastric type)
- LIPG (lipase G, endothelial type)
- LPL (lipoprotein lipase)
- MOGAT1 (monoacylglycerol O-acyltransferase 1)
- MOGAT2 (monoacylglycerol O-acyltransferase 2)
- MOGAT3 (monoacylglycerol O-acyltransferase 3)
- MYO9A (myosin IXA)
- MYO9B (myosin IXB)
- PCYT1A (phosphate cytidylyltransferase 1A, choline)
- PDZD8 (PDZ domain containing 8)
- PGS1 (phosphatidylglycerophosphate synthase 1)
- PITPNM1 (phosphatidylinositol transfer protein membrane associated 1)
- PLCB1 (phospholipase C beta 1)
- PLCB2 (phospholipase C beta 2)
- PLCB3 (phospholipase C beta 3)
- PLCB4 (phospholipase C beta 4)
- PLCD1 (phospholipase C delta 1)
- PLCD3 (phospholipase C delta 3)
- PLCD4 (phospholipase C delta 4)
- PLCE1 (phospholipase C epsilon 1)
- PLCG1 (phospholipase C gamma 1)
- PLCG2 (phospholipase C gamma 2)
- PLCH1 (phospholipase C eta 1)
- PLCH2 (phospholipase C eta 2)
- PLCZ1 (phospholipase C zeta 1)
- PLEKHM1 (pleckstrin homology and RUN domain containing M1)
- PLEKHM1P1 (pleckstrin homology and RUN domain containing M1 pseudogene 1)
- PLEKHM3 (pleckstrin homology domain containing M3)
- PLPP1 (phospholipid phosphatase 1)
- PLPP2 (phospholipid phosphatase 2)
- PLPP3 (phospholipid phosphatase 3)
- PNLIP (pancreatic lipase)
- PNLIPRP1 (pancreatic lipase related protein 1)
- PNLIPRP2 (pancreatic lipase related protein 2 (gene/pseudogene))
- PNLIPRP3 (pancreatic lipase related protein 3)
- PNPLA2 (patatin like domain 2, triacylglycerol lipase)
- PNPLA3 (patatin like domain 3, 1-acylglycerol-3-phosphate O-acyltransferase)
- PNPLA4 (patatin like domain 4, phospholipase and triacylglycerol lipase)
- PRKCA (protein kinase C alpha)
- PRKCB (protein kinase C beta)
- PRKCD (protein kinase C delta)
- PRKCE (protein kinase C epsilon)
- PRKCG (protein kinase C gamma)
- PRKCH (protein kinase C eta)
- PRKCI (protein kinase C iota)
- PRKCQ (protein kinase C theta)
- PRKCZ (protein kinase C zeta)
- PRKD1 (protein kinase D1)
- PRKD2 (protein kinase D2)
- PRKD3 (protein kinase D3)
- RACGAP1 (Rac GTPase activating protein 1)
- RAF1 (Raf-1 proto-oncogene, serine/threonine kinase)
- RAPGEF2 (Rap guanine nucleotide exchange factor 2)
- RASGRP1 (RAS guanyl releasing protein 1)
- RASGRP2 (RAS guanyl releasing protein 2)
- RASGRP3 (RAS guanyl releasing protein 3)
- RASGRP4 (RAS guanyl releasing protein 4)
- RASSF1 (Ras association domain family member 1)
- RASSF5 (Ras association domain family member 5)
- ROCK1 (Rho associated coiled-coil containing protein kinase 1)
- ROCK2 (Rho associated coiled-coil containing protein kinase 2)
- SGMS1 (sphingomyelin synthase 1)
- SGMS2 (sphingomyelin synthase 2)
- SNTG1 (syntrophin gamma 1)
- STAC (SH3 and cysteine rich domain)
- STAC2 (SH3 and cysteine rich domain 2)
- STAC3 (SH3 and cysteine rich domain 3)
- TNS2 (tensin 2)
- TRPC3 (transient receptor potential cation channel subfamily C member 3)
- TRPC6 (transient receptor potential cation channel subfamily C member 6)
- TRPC7 (transient receptor potential cation channel subfamily C member 7)
- UNC13A (unc-13 homolog A)
- UNC13B (unc-13 homolog B)
- UNC13C (unc-13 homolog C)
- VAV1 (vav guanine nucleotide exchange factor 1)
- VAV2 (vav guanine nucleotide exchange factor 2)
- VAV3 (vav guanine nucleotide exchange factor 3)

Gene list: DG(22:4(7Z,10Z,13Z,16Z)/22:2(13Z,16Z)/0:0)
Link: http://www.hmdb.ca/metabolites/HMDB07697
